# amnestic disorder

Organism: Xenopus laevis
Source: Alliance of Genome Resources disease annotations
Evidence codes: IEA electronic annotation

A cognitive disorder where the memory is disturbed or lost and involves the loss of memories previously established, loss of the ability to create new memories, or loss of the ability to learn new information.

Associated genes (2):
- mapt.S (microtubule associated protein tau S homeolog): implicated via orthology, IEA based on MAPT (Hsa)
- mapt.L (microtubule associated protein tau L homeolog): implicated via orthology, IEA based on MAPT (Hsa)

Further genes annotated to more specific terms (4):
- avp.L (arginine vasopressin L homeolog)
- avp.S (arginine vasopressin S homeolog)
- pomc.L (proopiomelanocortin L homeolog)
- pomc.S (proopiomelanocortin S homeolog)

Identifier: DOID:10914
Synonyms: amnesia; amnesia memory loss; amnesias; Amnestic State; amnestic syndrome; Global Amnesia
Parent terms: is a cognitive disorder; is a Memory Disorders
Child terms with annotated genes: Alcohol Amnestic Disorder (4)
